GO term: negative regulation of dopaminergic neuron differentiation
Species: Bos taurus
Database: Gene Ontology annotations
Description: Any process that stops, prevents or reduces the frequency, rate or extent of dopaminergic neuron differentiation.
Identifier: GO:1904339
Synonyms: down regulation of dopaminergic neuron differentiation; down-regulation of dopaminergic neuron differentiation; downregulation of dopaminergic neuron differentiation
Parent terms: is a negative regulation of neuron differentiation; is a regulation of dopaminergic neuron differentiation
Regulates: negatively regulates dopaminergic neuron differentiation
Aspect: biological process
Evidence codes: IEA electronic annotation

Genes annotated directly (1):
- SHH (sonic hedgehog signaling molecule): involved in, IEA
